Organism: Rattus norvegicus
Source: Gene Ontology annotations
Aspect: molecular function
Evidence codes: IBA biological aspect of ancestor

Genes annotated directly (1):
- Mutyh (mutY DNA glycosylase): enables, IBA

GO term: adenine/guanine mispair binding
Binding to a double-stranded DNA region containing an A/G mispair.
Identifier: GO:0035485
Synonyms: A/G mispair binding; guanine-adenine mispair binding
Parent terms: is a mismatched DNA binding
